KRT34 (Homo sapiens): relations recorded in curated interaction databases

KRT34 interacts with A1CF (IntAct/BioGRID) [PMID 32296183]; ABHD15 (IntAct/BioGRID) [PMID 32296183]; ABI2 (IntAct/BioGRID) [PMID 32296183]; ADRA2C (IntAct/BioGRID) [PMID 32296183]; AGXT (IntAct/BioGRID) [PMID 32296183]; AIMP2 (IntAct/BioGRID) [PMID 32296183]; ALDH3B1 (IntAct/BioGRID) [PMID 32296183]; AMOT (BioGRID) [PMID 32296183]; ANKRD11 (IntAct/BioGRID) [PMID 32296183]; ANKS1A (BioGRID) [PMID 32296183]; ARMC7 (IntAct/BioGRID) [PMID 32296183]; ASMTL (IntAct/BioGRID) [PMID 32296183]; ATG9A (IntAct/BioGRID) [PMID 32296183]; ATOSB (IntAct/BioGRID) [PMID 32296183]; ATPAF2 (IntAct/BioGRID) [PMID 32296183]; BATF2 (IntAct/BioGRID) [PMID 32296183]; BCAS2 (IntAct/BioGRID) [PMID 32296183]; BEX1 (IntAct/BioGRID) [PMID 32296183]; BEX2 (IntAct/BioGRID) [PMID 32296183]; BEX3 (IntAct/BioGRID) [PMID 32296183]; BHLHE23 (IntAct/BioGRID) [PMID 32296183]; BOLA3 (IntAct/BioGRID) [PMID 32296183]; BRME1 (IntAct/BioGRID) [PMID 32296183]; C11orf87 (IntAct/BioGRID) [PMID 32296183]; C17orf50 (IntAct/BioGRID) [PMID 32296183].
KRT34 interacts with C1orf216 (IntAct/BioGRID) [PMID 32296183]; CBX8 (IntAct/BioGRID) [PMID 32296183]; CCDC102A (BioGRID) [PMID 33961781]; CCDC120 (IntAct/BioGRID) [PMID 32296183]; CCDC13 (IntAct/BioGRID) [PMID 32296183]; CCDC146 (IntAct/BioGRID) [PMID 32296183]; CCDC196 (IntAct/BioGRID) [PMID 32296183]; CCDC198 (IntAct/BioGRID) [PMID 32296183]; CCDC24 (IntAct/BioGRID) [PMID 32296183]; CCDC28A-AS1 (BioGRID) [PMID 32296183]; CCHCR1 (IntAct/BioGRID) [PMID 32296183]; CCNC (IntAct/BioGRID) [PMID 32296183]; CDC20B (IntAct/BioGRID) [PMID 32296183]; CDK18 (IntAct/BioGRID) [PMID 32296183]; CERK (IntAct/BioGRID) [PMID 32296183]; CFAP206 (IntAct/BioGRID) [PMID 32296183]; CFAP53 (IntAct/BioGRID) [PMID 32296183]; CFAP90 (IntAct/BioGRID) [PMID 32296183]; CFTR (IntAct) [PMID 31324722]; CHRD (IntAct/BioGRID) [PMID 32296183]; CHRNG (IntAct/BioGRID) [PMID 32296183]; CLCNKA (IntAct/BioGRID) [PMID 32296183]; CLDN19 (IntAct/BioGRID) [PMID 32296183]; CLEC18A (IntAct/BioGRID) [PMID 32296183]; CTRC (IntAct/BioGRID) [PMID 32296183].
KRT34 interacts with CWC25 (IntAct/BioGRID) [PMID 32296183]; CYLD (BioGRID) [PMID 27591049]; CYSRT1 (IntAct/BioGRID) [PMID 32296183]; CYTH4 (IntAct/BioGRID) [PMID 32296183]; DCTN3 (IntAct/BioGRID) [PMID 32296183]; DDIT4L (IntAct/BioGRID) [PMID 32296183]; DDX24 (BioGRID) [PMID 35864588]; DDX6 (IntAct/BioGRID) [PMID 32296183]; DHRS1 (IntAct/BioGRID) [PMID 32296183]; DISC1 (IntAct) [PMID 31413325]; DLG3 (IntAct/BioGRID) [PMID 17353931]; DMRT3 (IntAct/BioGRID) [PMID 32296183]; DOCK2 (IntAct/BioGRID) [PMID 32296183]; EFCAB3 (IntAct/BioGRID) [PMID 32296183]; EIF4G1 (IntAct/BioGRID) [PMID 32296183]; EPDR1 (IntAct/BioGRID) [PMID 32296183]; EPS15 (BioGRID) [PMID 19380743]; ESR2 (IntAct) [PMID 25604459]; EXOC8 (IntAct/BioGRID) [PMID 32296183]; EXOSC5 (IntAct/BioGRID) [PMID 32296183]; FAAP100 (BioGRID) [PMID 33961781]; FAM110A (IntAct/BioGRID) [PMID 32296183]; FAM50B (IntAct/BioGRID) [PMID 32296183]; FAM83A (IntAct/BioGRID) [PMID 32296183]; FAM90A1 (IntAct/BioGRID) [PMID 32296183].
KRT34 interacts with FARS2 (IntAct/BioGRID) [PMID 32296183]; FBXL9P (BioGRID) [PMID 32296183]; FBXW5 (IntAct/BioGRID) [PMID 32296183]; FHIP1A (IntAct) [PMID 34882091]; FNDC11 (IntAct/BioGRID) [PMID 32296183]; FNTB (BioGRID) [PMID 33961781]; FOXD4L1 (IntAct/BioGRID) [PMID 32296183]; FRS3 (IntAct/BioGRID) [PMID 32296183]; GADD45GIP1 (IntAct/BioGRID) [PMID 32296183]; GARIN6 (IntAct/BioGRID) [PMID 32296183]; GAST (IntAct/BioGRID) [PMID 32296183]; GATAD2A (IntAct/BioGRID) [PMID 32296183]; GEM (IntAct/BioGRID) [PMID 32296183]; GLYCTK (IntAct/BioGRID) [PMID 32296183]; GNE (IntAct/BioGRID) [PMID 32296183]; GNG10 (IntAct/BioGRID) [PMID 32296183]; GNG13 (IntAct/BioGRID) [PMID 32296183]; GPS2 (IntAct/BioGRID) [PMID 32296183]; GRB2 (BioGRID) [PMID 19380743]; GRN (IntAct/BioGRID) [PMID 32296183]; GSC2 (IntAct/BioGRID) [PMID 32296183]; GSTP1 (IntAct/BioGRID) [PMID 32296183]; HAPLN2 (IntAct/BioGRID) [PMID 32296183]; HBA1 (IntAct/BioGRID) [PMID 32296183]; HBA2 (IntAct/BioGRID) [PMID 32296183].
KRT34 interacts with HCK (IntAct/BioGRID) [PMID 32296183]; HDAC4 (IntAct/BioGRID) [PMID 32296183]; HGS (IntAct/BioGRID) [PMID 32296183]; HNRNPA1 (BioGRID) [PMID 25324306]; HOOK3 (BioGRID) [PMID 33961781]; HOXA1 (IntAct/BioGRID) [PMID 32296183]; HOXB5 (IntAct/BioGRID) [PMID 32296183]; HOXB9 (IntAct/BioGRID) [PMID 32296183]; HOXC8 (IntAct/BioGRID) [PMID 32296183]; HSPA12B (IntAct/BioGRID) [PMID 32296183]; HSPD1 (IntAct/BioGRID) [PMID 32296183]; HYAL2 (IntAct/BioGRID) [PMID 32296183]; ICAM4 (IntAct/BioGRID) [PMID 32296183]; INIP (IntAct/BioGRID) [PMID 32296183]; INO80B (IntAct/BioGRID) [PMID 32296183]; ISCU (IntAct/BioGRID) [PMID 32296183]; ITGB5 (IntAct/BioGRID) [PMID 32296183]; ITPKB (IntAct/BioGRID) [PMID 32296183]; JOSD1 (IntAct/BioGRID) [PMID 32296183]; KANK2 (IntAct/BioGRID) [PMID 32296183]; KCTD9 (IntAct/BioGRID) [PMID 32296183]; KDELR1 (IntAct/BioGRID) [PMID 32296183]; KIDINS220 (IntAct/BioGRID) [PMID 32296183]; KLC4 (IntAct/BioGRID) [PMID 32296183]; KLHL38 (IntAct/BioGRID) [PMID 32296183].
KRT34 interacts with KLK8 (IntAct/BioGRID) [PMID 32296183]; KRT1 (IntAct/BioGRID) [PMID 32296183]; KRT20 (IntAct/BioGRID) [PMID 32296183]; KRT3 (IntAct/BioGRID) [PMID 32296183]; KRT6A (IntAct/BioGRID) [PMID 32296183]; KRT6C (IntAct/BioGRID) [PMID 32296183]; KRT71 (IntAct/BioGRID) [PMID 32296183]; KRT74 (IntAct/BioGRID) [PMID 32296183]; KRT75 (IntAct/BioGRID) [PMID 32296183]; KRT78 (IntAct/BioGRID) [PMID 32296183]; KRT79 (IntAct/BioGRID) [PMID 32296183]; KRT8 (IntAct/BioGRID) [PMID 32296183]; KRT80 (IntAct/BioGRID) [PMID 32296183]; KRT81 (IntAct/BioGRID) [PMID 32296183]; KRT82 (IntAct/BioGRID) [PMID 32296183]; KRT83 (IntAct/BioGRID) [PMID 32296183]; KRT85 (IntAct/BioGRID) [PMID 32296183]; KRT86 (IntAct/BioGRID) [PMID 32296183]; KRTAP12-2 (IntAct/BioGRID) [PMID 32296183]; KRTAP13-1 (BioGRID) [PMID 32296183]; KRTAP19-5 (IntAct/BioGRID) [PMID 32296183]; KRTAP19-7 (IntAct/BioGRID) [PMID 32296183]; KRTAP26-1 (IntAct/BioGRID) [PMID 32296183]; LMO2 (IntAct/BioGRID) [PMID 32296183]; LMO4 (IntAct/BioGRID) [PMID 32296183].
KRT34 interacts with LRRC41 (IntAct/BioGRID) [PMID 32296183]; LYSMD1 (IntAct/BioGRID) [PMID 32296183]; LYVE1 (IntAct/BioGRID) [PMID 32296183]; MAB21L2 (IntAct/BioGRID) [PMID 32296183]; MAD2L2 (IntAct/BioGRID) [PMID 32296183]; MAP3K7CL (IntAct/BioGRID) [PMID 32296183]; MAPKBP1 (IntAct/BioGRID) [PMID 32296183]; MATR3 (IntAct/BioGRID) [PMID 32296183]; MBD3L2 (IntAct/BioGRID) [PMID 32296183]; METTL17 (IntAct/BioGRID) [PMID 32296183]; MIDN (IntAct/BioGRID) [PMID 32296183]; MIIP (IntAct/BioGRID) [PMID 32296183]; MKRN3 (IntAct/BioGRID) [PMID 32296183]; MNS1 (IntAct/BioGRID) [PMID 32296183]; MOS (IntAct/BioGRID) [PMID 32296183]; MSRB3 (IntAct/BioGRID) [PMID 32296183]; MYO15B (BioGRID) [PMID 32296183]; MYOZ1 (IntAct/BioGRID) [PMID 32296183]; MYOZ3 (IntAct/BioGRID) [PMID 32296183]; NAB2 (IntAct/BioGRID) [PMID 32296183]; NAXD (IntAct/BioGRID) [PMID 32296183]; NEK6 (IntAct/BioGRID) [PMID 32296183]; NFKBID (IntAct/BioGRID) [PMID 32296183]; NMU (IntAct/BioGRID) [PMID 32296183]; NOTO (IntAct/BioGRID) [PMID 32296183].
KRT34 interacts with NPBWR2 (IntAct/BioGRID) [PMID 32296183]; NUP42 (IntAct/BioGRID) [PMID 32296183]; P2RX7 (IntAct/BioGRID) [PMID 32296183]; PDE9A (IntAct/BioGRID) [PMID 32296183]; PDGFRB (IntAct/BioGRID) [PMID 32296183]; PGLYRP3 (IntAct/BioGRID) [PMID 32296183]; PIN1 (IntAct/BioGRID) [PMID 32296183]; PITX1 (IntAct/BioGRID) [PMID 32296183]; PITX2 (IntAct/BioGRID) [PMID 32296183]; PKN1 (IntAct/BioGRID) [PMID 32296183]; PLEC (BioGRID) [PMID 33961781]; PLEKHB2 (IntAct/BioGRID) [PMID 17353931]; PLLP (IntAct/BioGRID) [PMID 32296183]; POP5 (IntAct/BioGRID) [PMID 32296183]; PPP1R18 (IntAct/BioGRID) [PMID 32296183]; PPP1R27 (IntAct/BioGRID) [PMID 32296183]; PPP3R2 (BioGRID) [PMID 32296183]; PRPF18 (IntAct/BioGRID) [PMID 32296183]; PRPF31 (IntAct/BioGRID) [PMID 32296183]; PRPF8 (BioGRID) [PMID 28515276]; PRR19 (IntAct/BioGRID) [PMID 32296183]; PRR35 (IntAct/BioGRID) [PMID 32296183]; PSMA1 (IntAct/BioGRID) [PMID 32296183]; PSMB1 (IntAct/BioGRID) [PMID 32296183]; PTPMT1 (IntAct/BioGRID) [PMID 32296183].
KRT34 interacts with R3HDM2 (IntAct/BioGRID) [PMID 32296183]; RAB33A (IntAct/BioGRID) [PMID 32296183]; RAB3IL1 (IntAct/BioGRID) [PMID 32296183]; RASD1 (IntAct/BioGRID) [PMID 32296183]; RFC5 (IntAct/BioGRID) [PMID 32296183]; RIN1 (IntAct/BioGRID) [PMID 32296183]; RIPPLY1 (IntAct/BioGRID) [PMID 32296183]; RTP5 (IntAct/BioGRID) [PMID 32296183]; SAMD11 (IntAct/BioGRID) [PMID 32296183]; SCNM1 (IntAct/BioGRID) [PMID 32296183]; SEC14L4 (IntAct/BioGRID) [PMID 32296183]; SEMA4C (IntAct/BioGRID) [PMID 32296183]; SHC3 (IntAct/BioGRID) [PMID 32296183]; SIRPA (BioGRID) [PMID 32296183]; SLC15A2 (IntAct/BioGRID) [PMID 32296183]; SLC22A5 (IntAct/BioGRID) [PMID 32296183]; SLC23A1 (IntAct/BioGRID) [PMID 32296183]; SLC25A42 (IntAct/BioGRID) [PMID 32296183]; SLX4IP (BioGRID) [PMID 33961781]; SMARCD1 (IntAct/BioGRID) [PMID 32296183]; SMARCE1 (IntAct/BioGRID) [PMID 32296183]; SMCP (IntAct/BioGRID) [PMID 32296183]; SMG9 (IntAct/BioGRID) [PMID 32296183]; SNRPB (IntAct/BioGRID) [PMID 32296183]; SPAG8 (IntAct/BioGRID) [PMID 32296183].
KRT34 interacts with SPATA46 (IntAct/BioGRID) [PMID 32296183]; SPECC1L (BioGRID) [PMID 33961781]; SPRY3 (IntAct/BioGRID) [PMID 32296183]; STMN3 (IntAct/BioGRID) [PMID 32296183]; SUOX (IntAct/BioGRID) [PMID 32296183]; TACO1 (IntAct/BioGRID) [PMID 32296183]; TAPBPL (IntAct/BioGRID) [PMID 32296183]; TBC1D22B (IntAct/BioGRID) [PMID 32296183]; TCHP (IntAct/BioGRID) [PMID 32296183]; TEKT3 (IntAct/BioGRID) [PMID 32296183]; TEKT4 (IntAct/BioGRID) [PMID 32296183]; TENT5B (IntAct/BioGRID) [PMID 32296183]; TEPSIN (IntAct/BioGRID) [PMID 32296183]; TFAP2D (IntAct/BioGRID) [PMID 32296183]; THAP7 (IntAct/BioGRID) [PMID 32296183]; TLE5 (IntAct/BioGRID) [PMID 32296183]; TLX3 (IntAct/BioGRID) [PMID 32296183]; TMEM174 (IntAct/BioGRID) [PMID 32296183]; TMIE (BioGRID) [PMID 32296183]; TMSB4X (IntAct/BioGRID) [PMID 32296183]; TNIP2 (BioGRID) [PMID 27609421]; TRARG1 (BioGRID) [PMID 32296183]; TRIM42 (IntAct/BioGRID) [PMID 32296183]; TRIM73 (BioGRID) [PMID 32296183]; TRIM74 (IntAct) [PMID 32296183].
KRT34 interacts with TRIML2 (IntAct/BioGRID) [PMID 32296183]; TSG101 (IntAct/BioGRID) [PMID 32296183]; TTC23 (IntAct/BioGRID) [PMID 32296183]; TTC9C (IntAct/BioGRID) [PMID 32296183]; TXLNA (IntAct/BioGRID) [PMID 32296183, 33961781]; TXLNB (IntAct/BioGRID) [PMID 32296183]; TXLNG (BioGRID) [PMID 33961781]; USP15 (IntAct/BioGRID) [PMID 19615732]; USP2 (IntAct/BioGRID) [PMID 32296183]; UTP14C (IntAct/BioGRID) [PMID 32296183]; UTP23 (IntAct/BioGRID) [PMID 32296183]; VENTX (IntAct/BioGRID) [PMID 32296183]; WDR25 (IntAct/BioGRID) [PMID 32296183]; WWOX (IntAct/BioGRID) [PMID 32296183]; YWHAG (IntAct) [PMID 17353931]; ZDHHC1 (IntAct/BioGRID) [PMID 32296183]; ZFHX3 (IntAct/BioGRID) [PMID 32296183]; ZFYVE26 (IntAct/BioGRID) [PMID 32296183]; ZIC1 (IntAct/BioGRID) [PMID 32296183]; ZNF124 (IntAct/BioGRID) [PMID 32296183]; ZNF148 (IntAct/BioGRID) [PMID 32296183]; ZNF319 (IntAct/BioGRID) [PMID 32296183]; ZNF414 (IntAct/BioGRID) [PMID 32296183]; ZNF446 (IntAct/BioGRID) [PMID 32296183]; ZNF580 (IntAct/BioGRID) [PMID 32296183].
KRT34 interacts with ZNF581 (IntAct/BioGRID) [PMID 32296183]; ZNF79 (IntAct/BioGRID) [PMID 32296183].